SETD1A (SET domain containing 1A, histone lysine methyltransferase)
Homo sapiens, ChIP-Atlas target genes

Method: ChIP-seq peaks within 1 kb of the transcription start site, averaged over public experiments; at most 1,000 genes are listed

Genes ranked by mean peak score (1000):
ATXN7L2, MRPS15, POLR2J3, DPP8, ZNF414, IBA57, PCIF1, RAVER1, HEXD, EIF1, TIGD5, EEF1D, LANCL2, COG2, SMARCB1, DNAJB12, MTRNR2L2, CIRBP, CACTIN, COA8, BAG5, PGLS, MTRNR2L8, NFYC, REXO1,
PIP4K2B, TBC1D14, COX19, S100A13, CHTOP, FAM133B, MICU2, DUS3L, MRPS28, H3-3B, RPL6, TARDBP, MAPKAPK5, PUF60, MORC2, TARBP2, PPP2R3B, DNAJB1, DOHH, PABPC1, HSPA9, KNTC1, SMG5, NARF, PTBP1,
SECISBP2, SETD1A, NCOA5, DHPS, H2AX, JRK, DPP9, SRSF6, ZNF511, TUBGCP2, ASPSCR1, ZBTB4, POLR2A, TMEM259, UBC, DUS2, DDX28, SRSF7, NBN, PTPN11, PPRC1, RITA1, DDX54, HNRNPL, IPO9,
QRICH1, H2BC26, H2AC25, MAN2C1, SF3A1, CCDC157, SRSF3, FUS, ZNF200, OAZ1, ECSIT, SART1, SLC25A6, GTF2IRD2B, BORCS7, TSPAN4, POLR2L, DUSP12, CNOT2, RBBP5, MKNK2, H4C12, DHX9, GFM1, TAF15,
POLR2J, ARL8B, SMARCD1, TPT1, C19orf48P, PCNT, C21orf58, UBE2V2, EFTUD2, DNAAF19, MCL1, NDUFS7, KAT8, SKP1, CENPBD1P, MLST8, LONP1, CATSPERD, RFXANK, BORCS8, NELFA, GADD45GIP1, EIF2D, YIPF2, TIMM29,
ZNF335, FAM53C, CDC25C, TSPAN10, NUP54, NPLOC4, RWDD1, SZRD1, POLG, CCDC59, SSU72, USP15, TUBB4B, UNK, DEDD, GET4, HNRNPA3, DNAJC11, SUPV3L1, MAPK1IP1L, YWHAB, VPS37A, CNOT7, ITFG2, INO80,
TRRAP, TUBA1B, POLR3D, RAB11B, DAZAP2, RIPK1, CCT2, DCAF1, ZC3H6, WTAP, SOD2, BRPF1, RPS20, MAF1, SP1, TRIM28, DDX59, GHITM, ILF3, ATL2, SMARCA4, FAM174C, MTRFR, PKNOX1, EIF4A1,
NASP, METTL1, EEF1AKMT3, KAT7, CHERP, EPC2, MTMR10, HSP90AB1, MBD3, LZTR1, GTPBP6, SPTAN1, PPAN-P2RY11, PPAN, ZNF524, FIZ1, BCL7B, GOLGA3, TYW3, CRYZ, ZNF24, LRCH4, FBXO24, PSMD3, TMEM183A,
H4C15, H4C14, YJU2, GTF2B, HNRNPH1, MAP2K7, METTL25B, LUC7L, ISG20L2, MTIF3, DNAJC25-GNG10, DNAJC25, NOL12, UPF1, EEF2, PPP3CB, ARMH3, NXF1, MIB2, TAF5, TRA2B, USP42, USE1, SMYD5, GADD45B,
CPSF6, POLE4, TOMM22, MRPL42, PSMG4, RRP7A, SEC13, JPT1, SREK1IP1, CWC27, AP1G1, SRSF10, RPLP0, DMAC2, HPS5, GTF2H1, CTCF, BICD2, DYNLL1, NTMT1, PEX39, SLC39A7, RXRB, ADPRS, NUDT15,
CLUH, KMT2D, MTHFD2, CCDC90B, YY1AP1, DAP3, RPF1, DNMT1, USP14, TAF8, AURKAIP1, UBE2Z, SRSF2, MFSD11, TRAPPC10, SRP9, YEATS4, ASH1L, ANKRD40, HSP90AA1, MANBAL, HDAC4, LRRC37A3, DHRS12, SVBP,
ERMAP, MKLN1, PSMD8, ATP6V0C, PYGO2, LOC101928120, DENR, PBRM1, MCRS1, GNL3, ACTB, TMED2, IFRD1, UTP4, DERPC, CHTF8, CDK12, POLE3, C9orf43, RBM15B, ELOB, IMMT, PAIP1, AAAS, THUMPD1,
DPH7, UQCC2, TUBA1C, RBM14-RBM4, RBM14, SUB1, WDR18, KAT5, CSE1L, UTP18, MBTD1, PSTK, STRN4, FKRP, DRAM1, TMEM39B, UBE2S, CAPRIN1, SPATS2, VDAC2, BUD13, ACIN1, COMMD1, CCT4, CHAMP1,
VAMP1, CACYBP, PGK1, UBE2J2, XRN2, SSBP1, TIMM22, EIF5, CAMTA1, NCBP3, AMD1, ENDOV, SARS2, MRPS12, HMGB1, SSNA1, CLPTM1, ANAPC2, KIF5B, ATF4, MYDGF, WASHC4, CASC3, DCP1A, PTCD1,
CPSF4, COPS3, AHCTF1, CHMP6, TMEM242, ATP5F1B, ZNF668, ZNF646, ARGLU1, WDR43, MARCHF6, PIGO, ZNF558, INTS15, NAE1, ASH2L, EIF4G2, CLASRP, NOL7, ACBD6, ZNF143, SLC35B1, RAD23A, RPS27, CLK2,
LOC100287896, LIPT2, FAM149B1, ECD, TM9SF3, TMBIM6, APTX, PAFAH1B1, LRPPRC, DUSP28, ANKMY1, CELF1, C10orf143, ARF1, NUF2, SNRNP70, CSDE1, LSM14A, MRPL40, HIRA, NUP133, ZKSCAN2, RLF, NELFB, UBR4,
MRPS10, C14orf119, CSRNP2, HMBS, SPTLC1, SMN2, SMN1, KANSL2, YBX1, EIF5A, TMEM71, PHF20L1, ARMC5, NAA25, FEM1A, SRCAP, RPL18A, LOC730183, PTPN2, COX5A, MRPL4, CHD1L, C2CD5, RAB22A, STARD7,
DIABLO, PRRC2A, HSF1, BOP1, MCUR1, ADIPOR1, NUS1, SRSF9, EEF1A1, COA6, SENP5, ERCC6L2, IER5, PSENEN, SNRPF, HADHB, HADHA, RPL5, BAIAP2, HUS1, RPS2, GPSM3, LEMD2, DENND4B, UHMK1,
RPP14, HTD2, TP53BP2, ADI1, RPL8, ADPGK, RFX1, ARHGEF7, EIF4B, GANAB, PRDM10, SUMO2, RXYLT1, WDR4, ELP5, CTDNEP1, ZNF627, BZW1, ZNF333, TSN, EIF2S2, ATP5MC2, TACO1, RBM6, PPIF,
ABRAXAS2, UBAP2L, NOM1, LTAP1, DESI2, TIMM50, H4C11, BMS1, SGF29, PSME3, HSPA1B, TSFM, CCAR2, TPGS1, MATR3, HNRNPM, CYC1, SETD5, PABPC4, RNF10, CALR, YWHAQ, GLRX3, SLC30A5, C8orf33,
RNASEH1, ARFGEF2, CEP350, RPS29, POR, H2BC18, H3C13, CHMP7, NOC4L, DDX51, AKIRIN1, CYCS, TMEM38A, SMIM7, RNF6, ABCF1, SLC35H1, MAP3K2, PRKAB1, TRIAP1, AKT2, NDUFA6, RNPS1, TERF2, HEXIM2,
ISCA1, FRS2, ST3GAL3, MRPL20, COIL, SLC25A3, CRK, DDX1, ALG6, EXOC2, DPY19L4, KDM3B, CTBS, CNOT11, RUFY1, RANGAP1, DNAJA1, MRPS5, ING5, SRSF4, IPO7, UBE2L3, SLC39A3, UQCRFS1, SFSWAP,
SEC16A, C9orf163, CCT8, PSMD1, ATAD2, ZNF148, SDCBP2, MARK2, SUZ12, ZNF181, ZNF3, SH3BP5L, MRPS35, GPHRB, DNAJC9, CLK4, RABIF, ZNF248, YWHAG, NUDCD1, EPC1, PARP1, PHRF1, ZNF7, MTCH1,
GGA1, EP400, NAGK, TEPSIN, NDUFAF8, SS18L1, PSMA7, OAZ3, MRPL9, TPI1, SNRPD3, MIA3, GUCD1, NUP107, NOLC1, RFX3, DDX5, H4C3, BTG1, ZNF124, INO80C, DYNLT2, NUCLEOLIN, ERMARD, TATDN3,
NSL1, FBXL3, CREBZF, RC3H2, SUMF1, TFRC, RFNG, GPS1, PEX7, RBX1, SFPQ, MAT2A, AHCYL1, RPS12, FSCN1, SLX1B, SLX1A, HTRA2, BOLA2B, BOLA2, DCAF8, TRIM27, NDUFB7, VPS36, UBE2I,
RPS15, GRB2, SLC39A6, LAMTOR5, TAF7, BRAP, ACAD10, ING3, MRPL54, APBA3, TRIM44, TTI1, RPRD1B, NUP85, DCAF10, GINS3, TOMM6, PIAS1, WDR37, SLC38A2, NCLN, FEM1B, POLR2J2, PDCD2, TTI2,
NDST2, KLHL12, TAF9, RAD17, AK6, RBBP6, SF1, POLR2C, CLCN7, MDM4, ATXN1L, NDUFS3, KBTBD4, OSBPL8, GUK1, HNRNPAB, INTS5, DPH1, ZFAND3, DIDO1, XPNPEP1, ATXN2, COQ5, SDHAF2, CPSF7,
NR1H2, ZFAND5, SP2, SLC25A28, TECR, YWHAE, MRPL38, BOLA2-SMG1P6, RPP25, CAAP1, ZNF644, RSRP1, ZBTB2, TMEM248, CALM1, SRRM2, VPS29, RAD9B, RNF220, ZNF628, MRPS16, ETF1, VCP, SMIM10L1, PRH1-TAS2R14,
PRPF19, ATP13A1, AGO3, JAGN1, SLC39A13, TMED1, ELK4, WARS2, ANKRD13A, PSMD9, HPD, SMIM19, SLC20A2, ZCWPW2, AZI2, ZNF326, SREK1, CTNNB1, TIGD6, HMGXB3, ALDH9A1, TTC17, HEXIM1, SDE2, ZDHHC17,
CS, EFCAB14, CCDC97, HNRNPA2B1, BNIP2, TMEM222, EIF4H, GTF2H3, EIF2B1, PXMP2, POLE, RCE1, AKAP8, RPSA, ANAPC1, CNOT3, TIMM13, CZIB, ZNF76, RPS28, NDUFA7, MKRN2, GCDH, TOP3B, STXBP3,
URB2, TAF5L, PRCC, ZBED4, CYTH2, AARS2, ZNF672, SIRT1, GPHRA, CTDP1, CLSPN, TRIM25, CBX3, RNF135, TRIM39, ARPC3, RBM17, BCLAF1, CDK9, RHBDD3, EWSR1, BSG, WDR45B, TMEM181, LUC7L3,
ZNF451, SLC5A6, ATRAID, ATP5F1A, RCC1L, ZCCHC10, FBXL12, HMGN2, TM2D1, EED, ZNG1E, SURF4, C1orf53, HPS6, TMEM250, RPS26, RUVBL1, USP48, UQCRC1, TUBGCP3, SCAMP2, SRD5A1, OGFOD2, MAPKAP1, DRAP1,
C11orf68, PTDSS1, MTERF3, TTC4, YTHDF3, FDXR, VPS26C, TSEN15, BIRC6, PRPF8, POLR3F, DZANK1, YARS2, C19orf53, DENND6A, MSANTD2, GOSR2, MIS12, DERL2, GCFC2, UBA52, POMK, PLAG1, CHCHD7, C2orf42,
TRIP13, CAP1, BRD9, RBM28, VAMP4, PTRHD1, CENPO, EIF3B, ICE1, DERL1, PCBP2, DYNC1LI2, ZMYND12, PPCS, CCDC30, USP19, ANTKMT, VMAC, PSMC3, NDUFA11, MED23, USP10, TENT4B, ZDHHC6, VTI1A,
HNRNPDL, GNPAT, FSAF1, RBCK1, TOMM5, TGOLN2, TAF4, RUSF1, ARIH2, ZNF623, TOMM40, TCF25, RNH1, ZNF384, STK17A, ZNF557, RAD54L2, UBA2, UBQLN1, TPCN1, DRC10, HNRNPD, COPS7B, RICTOR, FAM156B,
FAM156A, EIF3A, TOR2A, FH, RNF169, PSKH1, LAMP1, PFDN4, LAMTOR1, UBAP2, ZNF281, ACBD3, SLC25A32, DCAF13, PRDX1, PGBD2, CLPP, ZNF251, PRDX3, NUBP1, RPL10A, DHX16, ZNF487, TIGD1, EIF4E2,
ARID4A, POU2F1, LTO1, FAM228B, TIMELESS, LOC102724594, U2AF1, THAP12, GVQW3, CSNK1D, ATP6V0A2, PAK4, ATG4D, TDG, RPN1, TAF3, PPIA, MIER1, VARS1, MTF2, LARS2, EIF4G1, C12orf43, MED11, RAE1,
RBM12B, BAG6, TMEM185B, POLR2E, ZNF653, RNF34, KAT2A, INTS6, ARL6IP4, HENMT1, GID8, TBC1D22A, SMYD2, EXOSC3, SLC25A33, INTS1, NUDC, NR2C1, CNOT4, TRUB1, SNRPD1, RBMXL1, KYAT3, PEF1, KPNA2,
POLR3B, OPA1, NOB1, RPS19, CEP63, ANAPC13, RPL22, MAD2L1BP, RIMOC1, PDE7A, RPS3, TAF1D, CWC25, BKGD, PGS1, RAB21, AMZ2, PPP1R2, PTPN1, TPM3, PSMD7, GLYCTK, PDCD6IP, PET117, KAT14,
SMC1A, RIBC1, PAXBP1, PUS7, KAT6A, DCTN4, CAPZA2, ZBTB24, GBE1, ARHGAP35, CCNC, PPP1R8, H1-2, UBIAD1, PPP4R3A, B4GALT3, ZMPSTE24, PSMG2, PCBP1, CEP76, ZFAND1, RELT, RNF139, SRR, SMG6
